Disease: hypertrophic cardiomyopathy 12
Species: Rattus norvegicus
Database: Rat Genome Database disease ontology annotations
Description: A familial hypertrophic cardiomyopathy that has material basis in heterozygous mutation in the CSRP3 gene on chromosome 11p15.
Identifier: DOID:0110318
Synonyms: cardiomyopathy familial hypertrophic 12; CMH12
Parent terms: is a familial hypertrophic cardiomyopathy
Evidence codes: ISO sequence orthology; ISS sequence or structural similarity

Genes annotated directly (2):
- Alpk3 (alpha-kinase 3): ISO from ClinVar
- Csrp3 (cysteine and glycine rich protein 3): ISO from OMIM; ISO from ClinVar PMID:12642359; ISS from MouseDO
